Organism: Mus musculus
Source: miEAA, miRTarBase mature

microRNAs (3):
mmu-miR-199a-5p, mmu-miR-3473c, mmu-miR-692

microRNA set: Myo18b
